Organism: Homo sapiens
Source: KEA3, The Kinase Library library
Content: substrates predicted from peptide-array kinase motifs

Predicted substrates (700):
AATF ABCA1 ACACA ACSL4 ACTR6 ADISSP ADNP ADRB1 ADRM1 AFAP1 AFF4 AGGF1 AHNAK AHNAK2 AIF1 AKAP12 AKAP13 AKAP8 ALMS1 ANAPC5 ANK2 ANKHD1 ANKLE2 ANKRD12 ANKRD26
ANKS3 ANLN ANP32A ANXA2 APBB2 APC APP ARAP1 ARHGAP15 ARHGAP22 ARHGAP32 ARHGDIA ARHGEF26 ARHGEF28 ARID4A ARID4B ARK2N ARMCX3 ASH2L ATAD5 ATG4B ATOSB AVEN AZI2 BAIAP2
BAZ1B BCL2L13 BCLAF1 BIN2 BIRC6 BIVM-ERCC5 BLM BMS1 BOD1L1 BOP1 BRCA1 BRD1 BRD8 BRF1 BRMS1 BRMS1L BSDC1 BSN BZW1 BZW2 C1QBP C2CD2 CA8 CABIN1 CAMSAP2
CAMSAP3 CARD11 CARMIL1 CASP3 CAST CASZ1 CAV2 CCDC138 CCDC82 CCDC97 CCNB2 CDC34 CDC37 CDC37L1 CDCA7L CDKN3 CEBPD CEBPZ CENPC CENPT CEP120 CEP162 CEP164 CEP170 CEP41
CEP43 CEP97 CERS2 CFAP418 CHD3 CHD4 CHD8 CHERP CHRAC1 CIAPIN1 CLASP1 CLASP2 CLGN CLIC1 CLIC4 CLNS1A CLPX CLSPN CNOT12 CNTROB CPAP CPLX1 CPSF2 CPSF3 CRK
CRNKL1 CRYBG1 CTCF CTDP1 CTNNA1 CTNNA2 CTNND1 CTPS2 CTR9 CWC27 CYTIP DCAF6 DCLRE1A DDX10 DDX21 DDX46 DEK DHX16 DIDO1 DIS3L2 DMTN DNAAF2 DNAJA2 DNAJB2 DNAJC2
DNAJC21 DNTTIP2 DPF2 DST DVL3 DYNC1LI1 DYSF EAPP EBAG9 EDC4 EEF1B2 EIF1AD EIF2B5 EIF2S2 EIF3B EIF3C EIF3CL EIF3J EIF4B EIF4G2 EIF4G3 EIF5 EIF5B EIPR1 ELL2
EMD ENTR1 EP400 EPB41L1 EPC1 EPC2 ERBIN ERCC5 ERCC6 ERCC6L ERCC6L2 ERICH4 ESF1 EXOSC10 EZH2 F5 FAM13A FAM169A FAM174B FAM174C FAM177A1 FAM234B FAM91A1 FANCA FANCB
FANCD2 FBN1 FBRSL1 FBXO9 FBXW9 FGD3 FIP1L1 FKBP4 FLCN FNBP4 FNDC1 FRYL FTO FTSJ3 FURIN FYB1 G3BP2 GAK GALNT11 GAP43 GCFC2 GCOM1 GIT1 GIT2 GLUD1
GLUD2 GNAI3 GNL2 GOLGA4 GPALPP1 GPAM GPATCH2 GPN1 GPRASP2 GRIA1 GSE1 GTF2A1 GTF3C3 GTPBP1 GTPBP4 HAUS7 HAX1 HDAC1 HDAC2 HDAC5 HEXIM2 HIRIP3 HIVEP2 HJURP HNRNPC
HNRNPDL HP1BP3 HRC HS1BP3 HSP90AA1 HTATSF1 HUWE1 IFI16 IFNAR2 IGF2R IGFBP2 IKBKB IL13RA1 ILF2 INCENP INTS1 IPO8 ITGA9 ITPRID2 KANSL2 KAT5 KAT6A KCNMB4 KDM1A KDM2A
KDM2B KDM4C KIAA0232 KIAA1143 KIAA1328 KIDINS220 KIF13A KIF21A KIF21B KIZ KLHDC4 KMT2B KNL1 KRI1 LAT2 LCP2 LEMD3 LIG1 LMBRD1 LOC102724159 LPAR1 LRBA LSG1 LSR LTV1
MAGED4 MAGED4B MAGI3 MAK16 MAP1B MAP3K4 MAP4 MARCHF7 MATR3 MCM3 MCM7 MCRS1 MDC1 MDM2 MDN1 MFAP1 MFSD11 MGA MICAL3 MIER1 MIER3 MLLT3 MLPH MLXIP MPHOSPH10
MRC1 MRE11 MRTO4 MSANTD4 MSL3 MSLN MTDH MTRES1 MYBBP1A MYBL2 MYBPC1 MYLK NAA10 NAP1L4 NAPG NASP NBAS NCK1 NEB NEBL NECTIN3 NEK1 NEK3 NEO1 NES
NFKB2 NFKBIA NGRN NHS NIPBL NKD2 NKX2-2 NOA1 NOL8 NOLC1 NOM1 NOP2 NPHP1 NPM1 NPM3 NRBP2 NRCAM NRSN2 NUCKS1 NUCLEOLIN NUMA1 NUP107 NUP98 NUPR1 OFD1
OGA OPTN OSBP OSBPL8 PACS1 PACSIN2 PAF1 PAM PAPOLA PARD6A PARD6B PARG PATJ PAXBP1 PBK PBRM1 PCM1 PCNP PCNT PCYT1A PDAP1 PDCD11 PDCL PDE4D PDIA6
PDS5B PDXDC1 PEA15 PELO PEX14 PHACTR4 PHF10 PHF14 PHF20L1 PHIP PHLDB2 PHRF1 PIK3R1 PJA2 PKP3 PLEC PLEKHF1 PLEKHF2 PLIN2 PNMA2 PODXL2 POGZ POLR1A POLR2M POLR3GL
POP5 PPP1R1B PPP4R2 PRB1 PRCC PRDM16 PRDM2 PRDM4 PRH1 PRH2 PRKDC PRKN PRPF3 PRPF38A PRR12 PRRC2B PRRC2C PSEN1 PSEN2 PSMA3 PSME4 PTDSS1 PTGES3 PTGES3L PTPN12
PUS7 PWP2 R3HCC1L RAB11FIP1 RACGAP1 RAF1 RALY RANBP2 RANBP3 RAPGEF6 RASEF RASSF1 RBBP6 RBM10 RBM15B RBM25 RBM33 RBM34 RBPJ RELA RERE RETREG2 RETREG3 RFC1 RFFL
RFX3 RGPD3 RGPD4 RGPD5 RGPD6 RGPD8 RHOT2 RIC8A RIC8B RIF1 RILP RIN2 RIOK1 RIOK3 RNF139 RNF169 RNF34 RNF4 RPL22L1 RPRD2 RPS3 RREB1 RRP1B RSF1 RSRC1
RSRC2 SALL2 SART1 SAXO6 SBF1 SBF2 SBNO1 SCAF11 SCAF8 SCG2 SCRIB SDAD1 SDC1 SEC63 SENP6 SERPINB5 SETD2 SF3A1 SF3B2 SFSWAP SHB SHCBP1 SKA3 SKI SLC12A4
SLC1A3 SLC38A12 SLC38A2 SLC39A10 SLC41A2 SLC4A2 SLC6A15 SLC9A5 SLF2 SLU7 SMARCA2 SMARCA4 SMARCAD1 SMARCC1 SMARCC2 SMARCD3 SMN1 SMN2 SMTNL2 SNAPC5 SNIP1 SNN SNX19 SON SOX10
SP1 SPAG1 SPAG9 SPECC1L SPIRE1 SPP1 SPTBN1 SQSTM1 SRCAP SRPRA SRRM1 SSR1 SST STAG2 STIL STIM1 STIMATE STIMATE-MUSTN1 STK26 STK3 STK4 STRIP1 STRN3 STRN4 STUB1
STX4 SUDS3 SYAP1 SYNE2 SZT2 TACC1 TAF4 TANK TAOK3 TATDN2 TAX1BP1 TCEAL5 TCF3 TCOF1 TFIP11 TFRC TGS1 THOC5 THUMPD3 TJP1 TJP2 TLN1 TMEM51 TMPO TMX1
TMX4 TNFAIP8 TOP2A TOP2B TOPBP1 TP53BP1 TPMT TPR TRIM33 TRIP11 TRIP12 TRIP4 TRPC3 TSC1 TSC22D2 TSR1 TSR3 TTC4 TTF1 TUBB3 TVP23B TVP23C TXNDC17 TYSND1 U2SURP
UBE2O UBE2R2 UBR4 UBR5 UFL1 UNC93B1 USO1 USP13 USP14 USP15 USP16 USP20 USP33 USP34 USP47 UTP18 UTP3 UTY UVSSA VAMP4 VANGL2 VAT1L VCP VHL VLDLR
VPS13A VPS13B VPS35L VPS50 VRK3 VTN WAPL WASF2 WASHC2A WASHC2C WBP11 WDHD1 WDR3 WDR43 WDR44 WDR55 WDR62 WDR75 WWC2 WWOX XPC XRCC4 XRCC5 XRN1 XRN2
YAP1 YJU2 ZBTB35 ZBTB7A ZC3H11A ZC3H11B ZC3H18 ZC3H4 ZC3H8 ZCRB1 ZDBF2 ZEB1 ZFC3H1 ZMYM2 ZNF24 ZNF420 ZNF516 ZNF638 ZNF644 ZNF697 ZNF7 ZNF704 ZNF740 ZNF777 ZNRD2

Kinase: GRK4 (G protein-coupled receptor kinase 4)
